Organism: Drosophila melanogaster
Source: Gene Ontology annotations
Aspect: biological process
Evidence codes: IBA biological aspect of ancestor; IMP mutant phenotype

Genes annotated directly (3):
- nSyb (neuronal Synaptobrevin): involved in, IMP PMID:20688915
- Rab3-GAP (Rab3 GTPase activating protein): involved in, IMP PMID:21338884; IBA
- Tusp (tusp): involved in, IMP PMID:27888110

Further genes annotated to more specific terms (219):
Shab, Ir64a, GluRIIB, SecCl, Vap33, Fsn, nAChRalpha2, cac, Ir21a, Rdl, Ekar, DopEcR, nAChRbeta2, ChAT, Rab3-GEF, CASK, veli, Snapin, CanB2, comt, Syt4, Cdc42, Smg6, CG11155, Rph,
Ace, Sec10, DCTN1-p150, pHCl-2, alpha-Spec, RhoGAP92B, Cep89, Dop1R1, Sec8, dtr, Arl8, fusl, Esyt2, 5-HT2A, Frq2, brp, nAChRalpha7, GluRIIE, nonC, Upf2, tkv, mAChR-C, Syt7, be, gammaSnap2,
Dop2R, Ir8a, Blos1, GluRIA, GluClalpha, gammaSnap1, Smu1, Ent2, Gdi, GluRIB, Nlg3, beta-Spec, Ir76b, cdm, Ir75d, GluRIIC, HDAC6, Syx1A, Pka-R1, dnc, Snap25, apt, Csp, Sec6, stnB,
mth, X11Lbeta, nAChRbeta1, nej, GluRIID, cv-c, Alk, CG6927, Nsf2, Rep, Exo84, alphaSnap, dlg1, Manf, 5-HT1A, NtR, wls, Atpalpha, Hsc70-4, Rab3GAP1, stj, shi, nAChRalpha6, Nlg1, pum,
stac, DCAF12, Shal, ple, unc-13-4A, mfr, Sap47, Pink1, rogdi, Arl2, Sec5, Nrx-1, Grik, ric8a, CDase, svp, beag, Letm1, Mctp, SERCA, Sytalpha, mAChR-A, Ipp, Tbce, pHCl-1,
Sytbeta, wrd, 5-HT7, Nlg2, Nmdar1, Syx16, Slob, lap, Dys, Scamp, Grd, Exo70, Eaat1, Smn, Arl1, ort, Abl, AdoR, nwk, rut, Neto, Galphas, CG1909, Arf1, Frq1,
nAChRalpha1, Ir25a, Fife, mAChR-B, cpo, VGlut, CanB, Ten-m, VAChT, Vps45, Hip14, inc, CG13531, gsb, Nmdar2, sesB, Cadps, stmA, myd, cpx, Rbp, CG8916, unc-13, Ten-a, Acsl,
clumsy, Pgk, Pef, Snap24, Syx18, Rop, Srpk79D, DAT, Syt1, VGAT, Snap29, X11L, Csas, Syx4, 5-HT1B, Rim, gbb, Cul3, twf, Nlg4, KaiR1D, nAChRbeta3, sky, Chc, alka,
Ir93a, nAChRalpha5, Syngr, wit, Dop1R2, RIC-3, CaMKII, Arf6, Syb, nAChRalpha4, Rab3, Syn, HisCl1, GluRIIA, Oamb, Lcch3, nAChRalpha3, 5-HT2B, CG5541

GO term: synaptic signaling
Cell-cell signaling to, from or within a synapse.
Identifier: GO:0099536
Parent terms: is a cell-cell signaling
Child terms with annotated genes: postsynaptic signal transduction (3); trans-synaptic signaling (220); synaptic signaling via neuropeptide (1); signal release from synapse (74)
